Organism: Mus musculus
Source: Gene Ontology annotations
Aspect: biological process
Evidence codes: IBA biological aspect of ancestor; IDA direct assay; IEA electronic annotation; IMP mutant phenotype; ISO sequence orthology; ISS sequence or structural similarity

Genes annotated directly (9):
- Adgrb1 (adhesion G protein-coupled receptor B1): involved in, IDA PMID:17960134; IBA; IEA; ISO
- Becn1 (beclin 1, autophagy related): involved in, IMP PMID:22393062
- Megf10 (multiple EGF-like-domains 10): acts upstream of or within, IMP PMID:27170117; IMP (occurs in astrocyte; occurs in cerebellum) PMID:27170117; IMP (occurs in cerebellum) PMID:27170117 | involved in, IBA
- Rac1 (Rac family small GTPase 1): involved in, IDA PMID:20691665
- Thbs1 (thrombospondin 1): involved in, ISO
- Xkr4 (XK related 4): involved in, IBA
- Xkr6 (XK related 6): involved in, IBA
- Xkr7 (XK related 7): involved in, IBA
- Xkr8 (XK related 8): involved in, IMP PMID:29440417; IMP PMID:31712393; ISS; IBA; 2 more

GO term: engulfment of apoptotic cell
The removal of the apoptotic cell by phagocytosis, by a neighboring cell or by a phagocyte.
Identifier: GO:0043652
Synonyms: engulfment of apoptotic cell corpse; engulfment of cell corpse
Parent terms: is a phagocytosis, engulfment; part of apoptotic cell clearance
